Gene set: regulation of apoptotic signaling pathway
Species: Homo sapiens
Database: Harmonizome dataset GO Biological Process Annotations 2025
Description: Any process that modulates the frequency, rate or extent of apoptotic signaling pathway. (Gene Ontology, GO_2001233)
Link: http://amigo.geneontology.org/amigo/term/GO:2001233
Set type: biological process
Association: gene-biological process associations from curated gene annotations
Measurement: association by literature curation

Genes (41):
DAB2IP, RB1, RPS3, IFNB1, BCL2, FASN, CTSH, MAPK8IP2, SGMS1, ING5, CX3CR1, DEPTOR, TPD52L1, ASAH2, TRIM39, CSNK2A2, TMBIM6, QARS1, PPARG, TGFBR1, PPIA, PPEF2, PYCARD, CX3CL1, NR4A2,
GATA4, STYXL1, CRADD, MADD, DAND5, CYLD, MAZ, TNF, PTPMT1, TRAF1, WNT16, WNT5A, DAPK2, BDNF, ACSL5, TRAF7
